Organism: Homo sapiens
Source: ChEA3 tissue library, heart
Content: genes co-expressed with the factor in samples of this tissue

Co-expressed genes (300):
ECSIT, TLE5, SRPK3, CIAO3, CRIP2, HSF1, SNTA1, GAMT, NECAB3, HDAC11, THRA, KLHL30, TAFAZZIN, ATP5F1D, NDUFS8, DOK7, MIGA2, ARHGEF10L, ATG4D, SH2D3C, PPP1R12C, PDK2, SLC25A42, EEF1A2, PROB1,
IL11RA, CASKIN2, ESRRA, CRAT, NDUFB11, ACADS, DUSP26, HACL2, MRPL38, PANK4, VEGFB, ZNF358, RILP, FAM3A, TOM1, CLTB, LRRC20, PRADC1, PACSIN3, ZNF768, MRPL41, ECH1, SGCA, SHARPIN, PSMB10,
PLPP7, MAF1, RASGRP2, SGTA, FXYD1, SELENOW, PTGES2, ETFB, SLC25A11, FASTK, DCXR, NDUFB7, ST3GAL3, MRPL12, NDUFA11, UCKL1, SPSB3, NDUFA13, DNAJC4, USF2, CYC1, RAD23A, HIGD2A, RPP25L, PPP2R3B,
FXR2, ULK3, FBRSL1, SEMA6C, IFRD2, ST3GAL4, A4GALT, GMPR, CHCHD10, HSPA12B, TLE2, ANKRD9, PMVK, TUFM, ROGDI, JPH2, PPP1R3F, KANK3, DMAC2, MEF2D, FBXW4, HEXD, IL17RC, ENTPD6, ECI1,
POMGNT1, SLC2A4RG, SIRT2, EEFSEC, AURKAIP1, LIMS2, THEM6, DMPK, ENDOG, ATP5MC1, FBXW5, NDUFB8, GTPBP6, MACROD1, CLUH, PCIF1, COX4I1, MAP1LC3A, ACO2, SPG7, RABEP2, PTP4A3, BCAT2, GYPC, MCRIP2,
ZNF865, VPS28, HSPB1, COMTD1, CIAO2B, MARCHF2, FITM1, BCKDHA, REX1BD, TIMM44, PWWP2B, NDUFB10, UBL4A, RNF208, CCDC107, CAV3, MAPKAPK2, SDR39U1, LYL1, MRPS24, MTFR1L, ARAF, NDUFA3, TMEM201, C3orf18,
ITPK1, PMPCA, COX6A2, REPIN1, KCNJ11, ACTR1B, MRPL34, PXMP2, MIR1199, TMEM109, HSPBP1, PNMT, RAMP1, NDUFAF3, NDUFB9, COX5B, THAP4, ST6GALNAC4, CTDSP1, PIN1, NUDT16L1, MRPL53, NDUFB2, PPP1R16A, ACOT2,
HSPB2-C11orf52, IPO13, FLOT1, NRTN, INTS11, BAD, MCRS1, LIN7B, COX14, DYNC2I2, NDUFA8, SYNDIG1, PPIF, MZT2B, IDH2, SSNA1, COX8A, ACAP3, SLC29A2, ASB2, CUEDC2, P4HTM, ACADVL, ENKD1, B3GNT8,
FCSK, C6orf136, IDH3G, MUL1, SLC27A1, NDUFV1, SLC6A8, COX6B1, IVD, TNNC1, TRIM54, BCL7B, MRPS11, ZBTB17, RILPL1, ENO3, EGFL7, ZNF853, ZER1, TOMM40L, TNFSF12, TSPAN9, MZT2A, TTC38, DPP7,
CUEDC1, KCNH2, ECHS1, EIF3K, ADSS1, ZNF524, PLEKHM2, NAXE, ZSCAN18, MYL3, R3HCC1, SLC4A3, HINT2, TMEM205, TCAP, CPTP, RSAD1, ZNF784, ATP5MC2, AIP, SLX9, HSPB2, MDH2, PLEKHH3, SNRNP25,
GCAT, SH2B1, CRY2, CAND2, ESAM, MIB2, USP2, TACO1, RAB11B, FBXL15, MRPL15, TMEM120A, UCK1, ABHD14A, CLEC3B, ARHGAP27, NDUFS2, PHF2, FAM131C, GNG7, MED9, BSG, NDUFA7, MCRIP1, GATB,
DGCR6L, PCBP4, NDUFS3, RTL8C, CPT1B, DENND4B, POLR2I, MRPS18A, USE1, ERCC1, CORO6, GALNT18, OGDH, MSRB2, ZNF76, SLC12A7, URGCP, RASIP1, ZNF219, ARHGAP4, HSPB7, BCS1L, MRPL2, CKM, NDUFS5

Transcription factor: TFEB (transcription factor EB)
